Organism: Homo sapiens
Source: ChEA3 tissue library, endocrine glands
Content: genes co-expressed with the factor in samples of this tissue

Co-expressed genes (300):
GABARAPL1, SLC25A51, HSPA12A, MICU2, RP11-96C23.11, SLX1B, BAHD1, KLHL42, RP11-291L22.9, ANKRA2, CCDC197, IRAG1, BAG6, ZFP41, AGT, TRERF1, ZNF629, PITHD1, FAM90A1, C14orf93, SLC25A18, ZUP1, FAM86HP, LLNLF-176F2.1, PKD1L3,
AP002884.2, TBC1D17, FAH, THAP2, DNAJA4, PAIP2, DISP3, CTD-2575K13.6, TCEA1P2, CLEC1A, RP11-478C6.1, ATP6V0CP3, MRPL12, PRRT3, CTD-2561J22.1, BMS1, ZNF971P, RP11-344N17.12, TMEM11, RP11-366M4.15, RP11-126O22.1, FBXO4, RP11-430H12.2, RP11-34P13.16, KLF3,
ZNF286A, STX2, LIPC, AC002075.4, SLC6A11, CASTOR3P, LMO7DN, HNRNPA1P42, FAM86C1P, HOXB2, RP11-795F19.5, POLDIP2, RD3, SULT1A3, COG4, SLC6A5, TRMT6, RADX, PRPF19, SPATA21, NOMO2, RP11-297L17.6, TBC1D14, YBX1P6, RNF26,
CELP, RCN1, ZBED1, JMJD8, PDPR, NEURL4, BRI3BP, RP11-887P2.3, RP11-586K12.13, RPL23AP51, CPS1, PARG, KRAS, LIAT1, CDYL2, BTG3, DIPK1B, EML1, FABP1, FAR2P4, RUVBL1, XX-CR54.1, RAB39B, ERMN, L3MBTL2,
RP11-599B13.6, AC093724.2, AC108938.5, MBL2, PTCHD3P1, CTD-2104P17.1, ZNF174, TMED6, SLC25A26, MXI1, AC011043.1, ZNF778, PGAM1, SEC22B, RP11-175B9.2, ADCY6, SLC6A16, NFE2L2, ESRRAP2, CIAO3, VCP, CALM1, DPYS, RP11-52B19.10, TTC4,
MATN1, AC027682.1, PLEKHJ1, STRADB, ZNF608, NOL10, VAMP2, TMEM102, CSNK1G1, ZRANB1, ANKRD18B, PARS2, JRKL, ALX3, TAF1A, PHF10, C16orf95, BRD3, AC006538.4, MCAT, RAB8A, GPAT4, PLAAT5, SNRPCP9, ZBTB45P1,
FBXW8, SLC7A4, ZCCHC18, MPRIPP1, DKKL1, PPP1R9B, REP15, NBPF1, ZNF839, AC243734.1, OPLAH, TMC1, ZKSCAN2, EEF2KMT, CLLU1, SPRR2B, PIGC, SMYD5, CBR3, ATF7, CFAP99, MCRIP1, XYLT1, OR7C1, PFN1P1,
LRRC8B, TNFAIP1, RP11-454P7.3, SDHC, IQCC, ERLEC1P1, KRT1, C1orf50, CDRT15, ROPN1L, OCIAD2, NAA60, HCAR2, RP4-730K3.3, ANKRD11, DCAF10, RP11-574M7.1, CADM3, YY2, NT5C1B, ANKRD18EP, MOCS1, ADAD2, MICE, NUS1,
CHSY1, OR7E128P, FAM47E, LA16C-306E5.2, CDK8, RP11-475I24.9, VXN, ZNF718, DHRS4L2, SATL1, LINC03124, ANG, YBX1P10, CHSY3, CCDC33, JRK, GPR37, AC000095.12, XXBAC-BPG181B23.6, PCBP2, KRTAP5-2, CCDC183, PINK1, SH3BP5, RP11-366M4.11,
ACMSD, AC213203.1, MPPED1, PRDM4, CSNK2A1, AC145212.1, SCAMP1, ZNRF2P2, FKBP4, GPR162, SHISA3, NKX6-2, RP11-27I1.4, SIMC1, CGB2, GREP1, STUB1, C1orf105, TRIM60P14, SERTM2, HCAR3, HS6ST1P1, C6orf47, SRGAP2, AHI1,
RP11-307N16.6, RAP2C, SCAND1, CYMP, RTKN2, PTENP1, LMAN1L, RP1-39G22.4, RP11-496H1.1, MYO1A, FIGNL2, STRIP1, SELENON, GPN1, RP11-55J15.2, TTC36, RP11-89K11.1, C20orf204, MIPEPP3, TAF7, FUT4, TRIOBP, ESYT1, KLRA1P, SP6,
C1QTNF9B, RP11-1223D19.1, AC068279.3, ESRRA, SAA1, REG4, TSSK1B, DDB1, AAMDC, COCH, ANKRD52, FAM187A, RP11-50E11.2, AC023908.1, HNRNPA1P8, PFN1P3, EDC4, KLHL18, TPBGL, KCTD9P4, BOLA2B, ARHGEF25, RP11-77K12.5, ENPP7P4, RP11-903H12.5

Transcription factor: FOXK2 (forkhead box K2)
